PD092871
Homo sapiens, Probes & Drugs

Targets (4):
- DRD2 (dopamine receptor D2): biochemical pActivity 6.0
- HTR1A (5-hydroxytryptamine receptor 1A): biochemical pActivity 6.89
- HTR2A (5-hydroxytryptamine receptor 2A): biochemical pActivity 7.11
- HTR7 (5-hydroxytryptamine receptor 7): biochemical pActivity 7.18; cellular pActivity 7.18
